Organism: Homo sapiens
Source: Gene Ontology annotations
Aspect: cellular component
Evidence codes: IBA biological aspect of ancestor; IPI physical interaction

Genes annotated directly (3):
- ZCCHC8 (zinc finger CCHC-type containing 8): part of, IPI PMID:21855801
- RBM7 (RNA binding motif protein 7): part of, IPI PMID:21855801; IBA
- MTREX (Mtr4 exosome RNA helicase): part of, IPI PMID:21855801

GO term: nuclear exosome targeting complex
A protein-containing complex that functions with the RNA exosome and contributes to the degradation of abberant transcripts.
Identifier: GO:0062141
Synonyms: NEXT complex
Parent terms: is a nuclear protein-containing complex
